Disease: autosomal recessive limb-girdle muscular dystrophy type 2H
Species: Homo sapiens
Database: Alliance of Genome Resources disease annotations
Description: An autosomal recessive limb-girdle muscular dystrophy that has material basis in mutation in the gene encoding tripartite motif-containing protein-32 (TRIM32) on chromosome 9q.
Identifier: DOID:0110282
Synonyms: LGMD2H; LGMDR8; limb-girdle muscular dystrophy due to TRIM32 deficiency; limb-girdle muscular dystrophy type 2H; muscular dystrophy Hutterite type; sarcotubular myopathy
Parent terms: is a autosomal recessive limb-girdle muscular dystrophy
Evidence codes: IAGP association of genotype and phenotype; IEA electronic annotation

Associated genes (3):
- TRIM2 (tripartite motif containing 2): implicated via orthology, IEA based on tn (Dme)
- TRIM3 (tripartite motif containing 3): implicated via orthology, IEA based on tn (Dme)
- TRIM32 (tripartite motif containing 32): implicated via orthology, IEA based on Trim32 (Mmu) | implicated, IAGP
